# spastic ataxia 3

Organism: Mus musculus
Source: Alliance of Genome Resources disease annotations
Evidence codes: IEA electronic annotation

A spastic ataxia that is characterized by cerebellar ataxia, spasticity, hyperreflexia, urinary urgency and dysarthria, has material basis in homozygous or compound heterozygous complex genomic rearrangements involving the MARS2 gene on chromosome 2q33.

Associated genes (1):
- Mars2 (methionine-tRNA synthetase 2 (mitochondrial)): implicated via orthology, IEA based on MARS2 (Hsa)

Identifier: DOID:0050942
Synonyms: ARSAL; autosomal recessive spastic ataxia; Autosomal Recessive Spastic Ataxia With Leukoencephalopathy; spastic ataxia 3, autosomal recessive; SPAX3
Parent terms: is a autosomal recessive disease; is a spastic ataxia; is a hereditary spastic paraplegia; is a Leukoencephalopathies
